Transcription factor: ZNF837 (zinc finger protein 837)
Species: Homo sapiens
Database: ChEA3 tissue library, pancreas
Content: genes co-expressed with the factor in samples of this tissue

Co-expressed genes (300):
TMUB1, CHERP, MED16, DOHH, SCAMP4, MBD3, SAMD1, HACL2, CTU1, RNF126, SLC33A2, NCLN, SCAF1, TBL3, SPNS1, ZNF574, POLRMT, NELFA, MAP1S, ZNF628, WDR24, ZNF865, REXO1, ADAT3, DUS1L,
GPAA1, SF3A2, WDR18, ARHGAP39, TMEM161A, TMEM129, RFX1, LRRC14, DDA1, RFNG, WIZ, MVB12A, COMT, TSC22D4, RBM42, GIPC1, SCRIB, BTBD2, MIER2, ZNF579, NR1H2, SDF4, NR2F6, CDIPT, SSBP4,
SCRN2, RAVER1, SHARPIN, ZNF444, FASTK, GTPBP3, GPS1, SIRT6, PRR7, AP2A1, SH3GL1, NELFB, C8orf82, MED25, ALG12, ZC3H3, TRMT2A, PPP4C, TAF6, PWWP2B, KLHL17, ZNF768, FBXL19, SLC75A1, NUBP2,
SIX5, INTS1, PLOD3, HSPBP1, DYNC2I2, SLC25A1, STK11, CSNK1G2, NT5C, ALDH16A1, TCEA2, MLLT1, NOC4L, CPTP, PTOV1, ZNF205, GET4, BRAT1, ZNF282, PTGES2, CHMP6, STRN4, TBC1D10B, TMEM184B, PIGQ,
FKBP8, TMEM143, PRKCSH, MAP3K11, TMEM250, DVL1, ZBTB45, PPAN-P2RY11, POLD1, YDJC, SAMD10, ZNF696, ABHD16B, NDOR1, SLC25A10, FAM3A, TRABD, ARHGDIA, MAP2K7, PEX14, MTA1, TMUB2, BCAR1, PEX10, PPP1R26,
NECAB3, ATAD3A, TSEN54, ATP13A1, KLHL26, C19orf25, ABHD11, BSG, SLC10A3, GGN, PGLS, CTB-50L17.10, PRR12, DPP9, STK25, TKFC, DDX54, ZFTRAF1, INPP5E, TNRC18, GNA11, SACK1H, GTPBP6, HGS, ADRM1,
RBM10, TRIOBP, REPIN1, POR, ZDHHC8, LMF2, EPN1, BOK, FIZ1, HSF1, GALK1, MIIP, CLCN7, ERF, FAAP100, CARD10, ZNF446, SLC39A3, ZGPAT, RPUSD1, NAGPA, MRPL4, CORO1B, ZNF653, C19orf47,
MRPL38, TRAF4, KCTD17, LIPE, CHMP1A, XYLT2, MRM1, TRIM11, LYPLA2, SGTA, RHBDD3, FZR1, ZNF598, CEP131, FLYWCH1, MAZ, RCE1, ZNF524, PLXNB2, MPST, LRFN4, FBRS, SLC52A2, PGAP6, ZNF408,
MACROD1, SLC2A4RG, XAB2, PPAN, MAP2K2, SIRT7, NUP62, ZNRF2P1, GNB2, ATG4D, CCDC106, LRRC45, SNAPC4, PLEKHH3, TEDC1, C1orf159, PLPP2, NCOR2, CASKIN2, CTBP1, PKP3, MEX3D, MTG2, CACTIN, TRMT61A,
RAB11B, ATG2A, BCAN, FBXL6, TONSL, B4GALT7, MOGS, KIAA2013, FBF1, NAGLU, SLC35H1, MAP7D1, MEN1, PIEZO1, SYNGR2, BOP1, CAPN15, EPHA2, PFN1P3, MGAT4B, TAB1, PKN1, AGRN, LENG9, BICRA,
LIMK1, ZNF213, ADAMTSL5, TAF6L, TCF3, PFKL, TPRN, TUT1, APBA3, FNDC11, EGLN2, FBXW9, SLC4A2, TMEM132A, NLRX1, UCKL1, ZNF775, DCAF15, PYCR3, PTPN23, TRAF2, WBP1, EVI5L, PEX11G, ATP13A2,
ZNF787, CYBA, RP4-583P15.15, PHRF1, RAD23A, MAEA, CUEDC1, UNC93B1, OGFR, AMDHD2, MBOAT7, SLC29A2, RALY, F12, PIK3R2, PELP1, HSD17B1, MPND, CAPN10, CLUH, ACTMAP, GRN, ZNF316, THOP1, ACTL10
